Organism: Homo sapiens
Source: ChEA3 tissue library, prostate
Content: genes co-expressed with the factor in samples of this tissue

Co-expressed genes (300):
GID8, LSM14B, KCTD5, POFUT1, ACTR5, C17orf58, TSSK6, DOLPP1, NELFCD, ZMYND19, STK26, ZSWIM3, DBN1, UBL4A, CSTF2, SAE1, MTA2, IFT52, GLE1, CDCA7L, RAE1, LAGE3, TMEM250, BORCS6, RPA1,
YTHDF1, ADAM15, DDX49, GSS, SUMO2, CDK5R1, NDUFV1, SENP3, TEDC2, ZCCHC3, MTFR1, NCOA5, SET, CBX2, TOR2A, ACTR6, CHMP7, HMGN1, SWI5, CCNE1, TUFM, VBP1, JPT1, TRIM28, SAPCD2,
PSMD10, CBX1, PRELID3B, TAF6L, MYPOP, GET1, JPT2, USP22, KBTBD4, HNRNPL, TACO1, GMEB2, FAM171A2, SDHAF1, XPO7, REXO4, SNAP47, HMCES, UBR7, SAMD1, SMG8, POGLUT2, SNRNP25, BRME1, ARL6IP1,
UNC45A, DNAJC5, USP5, EIF4A1, YWHAE, GET3, RBM15B, XRCC6, SMARCD2, CCNF, COLGALT1, WDR5, MCM2, TIGD3, SF3B2, SMARCB1, ALYREF, P3H4, SNRPB, MRPL11, CDK4, POLE3, RTF2, ACTL6A, ZNF625-ZNF20,
CALR, ZBTB14, TMEM187, SOWAHD, PRMT5, GANAB, MRPL49, STIP1, BSG, BUD13, NT5C3B, PKP3, DHX40, RBBP9, PFDN4, CEP131, ZNF416, AP2M1, HNRNPK, MRPL28, WRAP53, DCUN1D5, AIFM1, UBE2S, UNG,
EEF1G, NIPSNAP1, CCT2, CHTF18, PMPCA, TSEN34, DPM1, TMEM203, DNMT3B, HPS6, HSD17B1P1, PSMD3, RNF113A, KPTN, USP39, RPSA, MRPL16, NAIF1, NCAPD2, PES1, SUPT16H, UTP18, BABAM1, RAD23B, PSMA7,
PRPSAP2, GNAS, RMI2, NTHL1, STUB1, MRPS34, FN3KRP, ZNF668, SLC25A14, FAM50A, MRPL17, CSTF1, ATP5MF-PTCD1, PPP1CA, PARD6A, MCM6, ZNF821, RPS2P5, ZNHIT2, LMAN2, DDX28, RPS2, ADRM1, KARS1, PDXP,
CBX8, THOC3, POLD2, APMAP, INTS9, FBXW9, RP11-80H5.5, NETO2, RPL19, PEX19, ZNF653, SLC25A5, RPL6, EIF4H, CCT3, UBAC1, HSDL2, MKS1, YEATS4, TMX2, NHERF1, HSD17B10, TTI2, MPG, CDPF1,
ZFP1, POLD1, DPCD, ADIPOR2, RFXANK, TXNL4A, ZNF887P, HNRNPUL2-BSCL2, HCN2, MCMBP, ALDH18A1, ETV2, SRSF9, GTF2E2, GPRIN1, TUBB4B, PRAME, NAT14, ALKBH2, CMC4, CTXN1, ENTR1, APEX2, CDR2L, NAP1L4,
TSR3, IMPDH2, AHCY, TMED1, HNRNPA1P16, PRPF6, RPL27A, SAC3D1, EID2, FKBP3, CCT7, TPI1, SURF1, UBE3C, GMIP, SPEF1, MRPS16, AFG3L2, E2F1, TM9SF1, NOMO1, BPNT1, UBE2M, GART, ELK1,
PRDX2, UQCRC1, CYTH3, RTN3, TRUB1, FASTKD5, MRPL38, CAPRIN1, RPL18A, CAAP1, BCL2L12, MCRS1, DVL2, AAR2, ANKRD13B, R3HCC1, GRSF1, GMPR2, NR2F6, BCAP31, CFAP119, NOL11, FRG1GP, PABPC5, GRB2,
IMMT, ULBP3, RPL4, RUVBL1, INCENP, RPP25L, NAA10, UBB, TGFBR3L, COPS3, KBTBD3, KLHL13, WDR82, APEX1, CTB-50L17.10, MRM2, C4orf46, TSFM, ERAL1, KIF3B, GNPDA1, LMNB1, MEX3D, PODXL2, LSM4

Transcription factor: TCFL5 (transcription factor like 5)
